Organism: Homo sapiens
Source: miEAA, NPInter mature

microRNAs (1):
- hsa-miR-106a-3p

microRNA set: DYX1C1-CCPG1
